Organism: Mus musculus
Source: miEAA, GO Annotations indirect mature

microRNAs (15):
- mmu-miR-466i-3p
- mmu-miR-466e-3p
- mmu-miR-466a-3p
- mmu-miR-297b-3p
- mmu-miR-467g
- mmu-miR-669f-3p
- mmu-miR-466d-3p
- mmu-miR-329-3p
- mmu-miR-466g
- mmu-miR-362-3p
- mmu-miR-1199-5p
- mmu-miR-466o-3p
- mmu-miR-466f-3p
- mmu-miR-467f
- mmu-miR-466m-3p

microRNA set: negative regulation of IP-10 production (GO:0071659)
